Organism: Homo sapiens
Source: Enrichr library Rare Diseases GeneRIF Gene Lists
Set type: genes associated with a disease
Resource: https://www.ncbi.nlm.nih.gov/gene/about-generif

Genes (95):
ABCB1 AICDA BCL2 BCL2L2 BCL6 BCOR BIRC3 BIRC5 CD209 CD27 CD40 CD40LG CD5 CD68 CD9 CDK6 CDKN1B CDKN2A COBLL1 CREBBP CXCL12 CXCL13 CXCL8 ENO1 EZH1
EZH2 FAS FASLG FCER2 FLT1 FOXP1 HVCN1 IGH IGHV3-21 IL10 IL2 IL4 IL6 JAK2 KCNA5 KDR LPL MALT1 MAP2K1 MCL1 MIAT MIR155 MIR15A MIR16-1 MIR17
MIR31 MIR34A MIR9-1 MKI67 MLH1 MME MSH2 MYC NAMPT NAPRT NFATC1 NFKB1 NME1 NOTCH1 NOTCH2 PAX5 PCM1 PDCD1 PMS1 PTGS2 PTPRD RB1 RHOH SOX11 SOX12
SOX4 SPI1 ST14 TCL1A TERT TLR2 TLR9 TNFRSF6B TNFRSF8 TP53 VEGFA VEGFC WNT10A WNT16 WNT3 WNT4 WNT5B WNT7B WNT9A ZAP70

Gene set: Indolent B cell lymphoma
